YHR140W
Saccharomyces cerevisiae, YeastEnrichr library PPI Hubs BioGRID 2018

Set type: interaction partners of the named gene

Genes (64):
SRP102, PHO86, SUR2, GPI2, NSG1, EMP24, YET1, SEC63, YPC1, ELO3, CHO1, GAS4, SFT1, GPI8, YPL264C, SHO1, POR2, SHR3, YHR140W, ALG1, GSF2, ELO1, PER1, CCDC155, FET3,
CAN1, PRM8, IFA38, ALG5, GAS2, GAS3, ERP4, SNL1, COS8, PFA4, TPO3, ATR2, ELO2, MEP1, PMT7, NCP1, SSH1, YOP1, CREB3L1, HXT8, STE24, TSC13, TPO1, FUN26, ERP2,
YKE4, AQY1, ERG25, CSG2, AVT4, YDL012C, ERV29, SND3, PBN1, ALG11, GTT1, YIP3, MST27, POM34
